Disease: isolated growth hormone deficiency
Species: Drosophila melanogaster
Database: Alliance of Genome Resources disease annotations
Description: A hypopituitarism characterized by abnormally low levels, absence or impaired function of growth hormone in the absence of abnormalities in other pituitary hormones.
Identifier: DOID:0060870
Synonyms: congenital IGHD; congenital isolated GH deficiency; congenital isolated growth hormone deficiency; familial isolated growth hormone deficiency; Growth Hormone Deficiency Dwarfism; Hypophysial Dwarf
Parent terms: is a Dwarfism; is a Endocrine Bone Diseases; is a hypopituitarism
Child terms with annotated genes: isolated growth hormone deficiency type IA (1); isolated growth hormone deficiency type III (1); combined or isolated pituitary growth hormone deficiency 7 (1)
Evidence codes: IEA electronic annotation

Associated genes (6):
- cDIP (Common Dpr-interacting protein): marker via orthology, IEA based on IGFALS (Hsa)
- conv (convoluted): marker via orthology, IEA based on IGFALS (Hsa)
- CG18095 (uncharacterized protein): marker via orthology, IEA based on IGFALS (Hsa)
- D (Dichaete): implicated via orthology, IEA based on SOX3 (Hsa)
- atk (artichoke): marker via orthology, IEA based on IGFALS (Hsa)
- CG42346 (uncharacterized protein): marker via orthology, IEA based on IGFALS (Hsa)

Further genes annotated to more specific terms (3):
- Btk (Bruton tyrosine kinase)
- CG44249 (uncharacterized protein)
- Dna2 (DNA replication helicase/nuclease 2)
